Organism: Mus musculus
Source: Enrichr library MGI Mammalian Phenotype Level 4 2024
Set type: genes associated with a phenotype
Resource: http://www.informatics.jax.org/

Genes (46):
Ctsl, Ldlr, MIR203A, Slc27a4, Pdcd6ip, Sepsecs, Cst6, Tspan32, Gsdma, Kcna5, Relb, Fbn1, Jdp2, Hmbox1, Ptp4a2, TAAR8, Sstr2, Col1a1, Ercc2, Adamts17, Chuk, Nfkbiz, Polr1b, Krt16, Adamts10,
Ntf5, Errfi1, Ripk4, Idua, Rag1, Ppfibp2, Hr, Uros, Krtap17-1, Chrna2, Egfr, Inpp5j, Lypd6, Krt9, Gnptab, Htt, Krt86, Chsy3, Ahr, Dsg4, Lgi3

Gene set: Thick Skin MP:0001200
